# HNF1B (HNF1 homeobox B)

Organism: Homo sapiens
Source: UniBind robust binding sites
Method: ChIP-seq peaks with a well-placed motif match, within 1000 bases of a transcription start site; from most of the collection's experiments

Genes with a site, most supported first (2259):
KLHDC7A, NR5A2, ELF3, ENSG00000234678, AL691482.3, GOLT1A, SVIL, TMEM72, ADCY6, ADCY6-DT, DUSP6, AC010201.3, ELF1, ENSG00000176124, DLEU2, ENSG00000275559, ENSG00000276089, SEL1L, LOC124903567, ZC3H7A, AC010654.1, LYRM1, DCUN1D3, ERI2, GLTPD2,
TLCD1, AC010761.6, ERLN, RNF157-AS1, GPR39, MIR3131, AL161938.1, HNF4A, GAL3ST1, GLB1, TMPPE, PHLDB2, PAQR9, PAQR9-AS1, RPL21P42, NLGN1, USP53, ENSG00000178636, LINC01091, FGA, RAI14, ENSG00000250678, FGFR4, SASH1, MIOS,
ENSG00000272894, AHR, SLC4A2, LOC128092247, MNX1, AC064807.2, ENSG00000253438, TLE4, MIR4673, AL139254.3, EVA1B, PDZK1IP1, ENSG00000260971, ENSG00000237352, ANGPTL3, IL23R, RNU6-1031P, ENSG00000224093, S100A16, MIR199A2, C1orf220, ENSG00000273062, GS1-204I12.4, C1orf116, OPTN,
CCDC3, ENSG00000289266, ZNF438, PARD3, PCBD1, NRG3, HOGA1, ENSG00000249967, SEMA4G, COL17A1, HABP2, ABLIM1, ENSG00000227307, EDRF1-DT, PPFIBP2, PSMC3, SLC25A45, ESAM-AS1, DERA, PIK3C2G, LINC02955, AC079384.1, SLITRK6, ING1, AL352984.1,
PNN, MIA2, MIR6076, AL163953.1, CCDC198, ACTN1, COX16, AC006146.1, LINC02288, STON2, ENSG00000283627, AL132712.1, RNF111, GCNT3, AC007950.2, AC012409.1, ENSG00000259579, ENSG00000261810, AC010333.3, ACSM3, IL4R, AC106739.1, KIFC3, LOC388282, BCO1,
CDK10, LINC02166, SLC5A10, DHRS13, CDK12, ERBB2, GRB7, AC005921.2, MAP2K6, ENSG00000267653, KCNJ16, ENSG00000227036, CDC42EP4, TGIF1, TTC39C, CHST9, ENSG00000267097, LIPG, ZNF823, ZNF44, FBXO17, PAK4, ENSG00000187534, CYP2B6, AC026803.2,
ISOC2, CYP1B1, GALM, EPCAM, ENSG00000234690, RNU6-433P, RAB11FIP5, AC010913.1, RETSAT, ELMOD3, RNU2-63P, LOC105374852, EPB41L5, MYO3B, SLC25A12, LOC100419679, RNA5SP121, AL034422.1, SGK2, R3HDML-AS1, ENSG00000287236, MAP4, PLXNB1, ATXN7, BBX,
PLA1A, ENSG00000282950, RASA2-IT1, TM4SF4, VEPH1, LRRC31, LINC02015, LPP, ENSG00000229155, KLB, UGT2B7, SLC4A4, ARHGAP24, ENSG00000284968, ADH6, RAB33B, RAB33B-AS1, ENSG00000151611, APELA, PIK3R1, ENSG00000289535, AC025766.1, LINC01933, HAVCR1, PSMG4,
GCNT2, CARMIL1, H3C4, LOC100505985, LINC02532, RNU6-1299P, FOXO3, ECHDC1, TBPL1, NHSL1, CNKSR3, LOC101928868, UNC93A, AL606970.1, ENSG00000244167, HOTAIRM1, ENSG00000274396, ENSG00000274864, ENSG00000276771, ENSG00000277694, ENSG00000253552, GARS1, ENSG00000196295, UPP1, DDC,
SRI, ENSG00000225329, FOXP2, TBXAS1, RBPMS, RBPMS-AS1, ENSG00000279041, MRPL15, HNF4G, PCAT2, AC133634.1, LURAP1L-AS1, AL133477.3, C5, MIR7150, ARSL, FTSJ1, GJB1, RNU7-69P, ENSG00000223749, MIR424, MIR429, MIR200A, AL390719.2, PLEKHG5,
ENSG00000238290, CTNNBIP1, AL354956.1, AC254633.1, DDI2, AL451042.1, ENSG00000291077, CPLANE2, MST1L, ENSG00000290851, ARHGEF10L, RNF186, RNF186-AS1, MUL1, SH2D5, AL663074.1, SRSF10, AL445648.1, MIR4425, PAFAH2, GPN2, PHACTR4, AC092265.1, LAPTM5, AK2,
GJB4, STK40, ENSG00000290111, GUCA2B, LOC107984948, RNU5D-1, PRDX1, EFCAB14, RNA5SP48, TXNDC12, BTF3L4, TTC4, PCSK9, RPL23AP85, C8A, AL592431.1, NFIA, USP1, ROR1-AS1, AK4, PDE4B, C1orf141, Metazoa_SRP, CRYZ, TYW3,
NEXN-AS1, FUBP1, IFI44L, LINC01781, PRKACB, SAMD13, LINC01555, BCL10, ENSG00000223653, DDAH1, AC092807.3, ZNHIT6, LOC105378842, MTF2, BCAR3, LINC01787, DPYD-AS2, LINC01776, AL355310.1, AHCYL1, DENND2D, BCL2L15, MAB21L3, LOC105378933, AL139420.2,
TXNIP, MTMR11, ANP32E, RPRD2, TUFT1, AL365436.2, Y_RNA, C2CD4D, ENSG00000234614, S100A10, ENSG00000238279, S100A2, GATAD2B, LOC101928059, HAX1, SHC1, CKS1B, RIT1, LMNA, AL590666.3, AL138900.1, FCRL3-AS1, FCRL2, IFI16, ENSG00000289484,
OR10J6P, CRPP1, ENSG00000290105, TAGLN2, PEA15, F11R, ENSG00000228917, OLFML2B, C1orf226, RGS4, LOC101928565, LOC101928596, ENSG00000285622, ATP1B1, ENSG00000288139, Z97198.1, TNFSF18, AL139142.1, RABGAP1L, CACYBP, LOC105371622, CRYZL2P-SEC16B, ANGPTL1, ENSG00000289432, ABL2,
TOR1AIP2, LAMC1, SMG7, SMG7-AS1, AL078645.1, ENSG00000238061, ENSG00000235083, RGS21, AL136987.1, RNU6-983P, F13B, ZNF281, AC104461.1, LOC124900414, KIF14, TMEM9, ENSG00000232296, ENSG00000224671, ENSG00000226330, LOC124900453, ELK4, IL10, IL19, YOD1, PFKFB2,
C4BPA, C1orf74, ENSG00000203706, RNU5A-8P, AL034351.3, LINC02608, PPP2R5A, PTPN14, ENSG00000223375, TGFB2, ENSG00000232480, ENSG00000231529, CAPN2, DEGS1, LOC102723834, ARF1, RAB4A, RAB4A-AS1, AGT, LOC124904546, LINC00184, AL160408.4, ENSG00000289377, LNCATV, ENSG00000258082,
LGALS8, MTR, ENSG00000238085, FH, KMO, LINC02774, ZBTB18, HNRNPU, SMYD3, ZNF670-ZNF695, ZNF670, DIP2C-AS1, PITRM1, AL356433.1, ENSG00000289994, ENSG00000229672, AL513303.1, MANCR, AKR1C3, LOC124900291, AKR1C4, LOC105376381, ENSG00000242147, ENSG00000240180, ENSG00000289892,
ENSG00000238266, LINC00706, ENSG00000285845, ENSG00000270811, ENSG00000236420, RNU6ATAC39P, AL731559.1, FAM107B, MEIG1, VIM, STAM, STAM-DT, ARL5B, ENSG00000279819, C10orf67, ARHGAP21, ENKUR, RNA5SP308, ENSG00000232624, ENSG00000290014, EPC1, ITGB1-DT, ENSG00000233387, AL121748.1, NRP1,
DKK1, PRKG1-AS1, ENSG00000270192, ANK3, AL592430.2, ENSG00000289834, NRBF2, JMJD1C, AC022387.2, ENSG00000277056, AL133551.1, MYPN, HKDC1, HK1, SAR1A, ENSG00000229097, LRRC20, ADAMTS14, MICU1, USP54, ADK, AP3M1, POLR3A, CCSER2, GRID1-AS2,
GLUD1, PTEN, FAS, IFIT3, IDE, KIF11, EXOC6, SORBS1, ALDH18A1, ENTPD1-AS1, PIK3AP1, ANKRD2, GOLGA7B, GOLGA7B-DT, PYROXD2, ABCC2, DNMBP-AS1, DNMBP, ERLIN1, SFXN3, PPRC1, SH3PXD2A-AS1, GSTO1, LOC105378482, RN7SKP288,
TCF7L2, LOC101927692, RNU6-1090P, HSPA12A, ENO4, PDZD8, AC063960.1, TACC2, PLEKHA1, AL160290.1, LINC02641, ABRAXAS2, FANK1-AS1, AL589787.2, LINC00601, ENSG00000287326, C10orf90, PTPRE, AL162274.1, AL161645.2, CD81, LOC105376520, TRIM5, SMPD1, LINC02709,
LOC101928008, LOC124902629, ENSG00000289919, AC124276.1, MIR6124, AC013762.1, COPB1, PIK3C2A, MIR3159, ENSG00000256464, TSG101, ENSG00000289499, UEVLD, SPTY2D1, NAV2, ANO3, BBOX1, LINC02742, EHF, ENSG00000255443, ENSG00000215380, TSPAN18, PEX16, ZNF408, ARHGAP1,
F2, LPXN, FAM111A, LOC102723575, RN7SKP192, TCN1, MYRF-AS1, TMEM258, FEN1, RAB3IL1, LINC02733, AP003064.2, WDR74, RNU2-2, ENSG00000270269, NAA40, SLC22A11, MIR194-2HG, SYVN1, RIN1, SLC29A2, DPP3, ENSG00000255517, SYT12, POLD4,
CLCF1, ENSG00000256514, AP003419.3, RNF121, XNDC1N, XNDC1N-ZNF705EP-ALG1L9P, FCHSD2, RAB6A, AP002770.1, MRPL48, GDPD4, AQP11, DLG2, TMEM126B, ENSG00000254699, FZD4-DT, CTSC, LOC101929174, ENSG00000250519, C11orf97, AP002383.2, ENDOD1, ENSG00000245552, MAML2, YAP1,
ENSG00000270868, BIRC3, TMEM123, TMEM123-DT, MMP7, MMP10, WTAPP1, MMP1, MMP13, ENSG00000276521, AASDHPPT, KBTBD3, SLC35F2, AP003307.1, EXPH5, ENSG00000290078, AP001781.1, IL18, TEX12, ENSG00000254638, NNMT, LINC02703, AP000757.2, FXYD2, TMPRSS13,
TMPRSS4, MPZL3, MPZL2, ENSG00000280032, PHLDB1, DDX6, ARHGEF12, ENSG00000254935, CRTAM, GRAMD1B, TMEM218, ENSG00000289631, VSIG10L2, RNU4-86P, LINC02725, LINC02098, ETS1, MIR6090, ETS1-AS1, ARHGAP32, PRDM10-DT, AC005293.1, AC005908.2, ENSG00000256969, LRRC23,
ENSG00000255958, MANSC1, RPL37AP9, EMP1, ARHGDIB, EPS8, AEBP2, ST8SIA1, IRAG2, AC022509.4, ENSG00000255951, LINC00941, ENSG00000233381, RESF1, ENSG00000255760, FGD4, AC012038.2, SLC38A2, SLC38A2-AS1, SLC38A4-AS1, AC008083.2, TUBA1C, ENSG00000258101, MCRS1, TMBIM6,
AQP5-AS1, LIMA1, RNU6-1093P, SLC11A2, RNU6-1273P, GALNT6, KRT7-AS, KRT8, IGFBP6, SP1, ENSG00000289854, RAB5B, SUOX, ERBB3, PTGES3, PIP4K2C, SLC16A7, LINC02454, RPSAP52, NTAN1P3, IFNG, SLC35E3, AC020656.2, TSPAN8, LGR5,
ENSG00000236333, LINC02882, ATXN7L3B, AC010201.1, LINC01619, PLEKHG7, LOC105369908, AC138123.1, MIR7844, PGAM1P5, LINC02410, MIR4495, LINC02453, TXNRD1-AS1, C12orf75-AS1, TCP11L2, RIC8B, ENSG00000257545, CORO1C, MYO1H, ATP2A2, ENSG00000289311, AC125603.3, WSB2, PRKAB1,
GCN1, RNF10, LOC128071547, HNF1A, HNF1A-AS1, SETD1B, LINC01089, DENR, LOC105370047, ENSG00000256128, AC068787.2, SLC15A4, SPATA13, LOC105370122, MTIF3, LINC00543, STARD13, LINC02343, DCLK1, ENSG00000229473, LINC00562, LINC00462, ENSG00000288765, ENSG00000279754, ENSG00000224933,
ENSG00000281721, CLDN10, ENSG00000286334, DOCK9, SLC10A2, ENSG00000227248, ENSG00000236053, ARHGEF7, AL353704.1, PARP2, AL355075.4, RPPH1, PNP, HNRNPC, TRAV13-2, TRAV38-1, ENSG00000256221, TRD-AS1, TRDD1, TRDD2, ABHD4, AC243965.2, LRP10, PRMT5, PRMT5-DT,
ENSG00000280129, DCAF11, NRL, AL161663.2, STXBP6, AL110292.1, ENSG00000258175, G2E3, AP4S1, STRN3, AL355112.1, RNU6-8, AL136298.1, SRP54, ENSG00000258704, BRMS1L, AL162311.3, MIR4503, AL121790.2, MIA2-AS1, DORIP1, ENSG00000258633, KLHL28, TOGARAM1, KLHDC1,
ENSG00000214900, RN7SKP193, DMAC2L, CDKL1, AL359397.1, ENSG00000289866, ENSG00000258537, FERMT2, LINC02331, MAPK1IP1L, TMEM260, PSMA3, PSMA3-AS1, ARID4A, DAAM1, L3HYPDH, PPM1A, TRMT5, SLC38A6, LINC03033, LINC01303, ENSG00000288928, WDR89, LOC105370532, SGPP1,
PLEKHG3, ENSG00000289290, GPX2, FNTB, AL355076.2, PALS1, RN7SL369P, RAD51B, ENSG00000258623, AL133313.1, DCAF5, AL391262.1, LOC124903342, DPF3, RBM25, MIDEAS, LINC02274, ZNF410, COQ6, FAM161B, BBOF1, ENTPD5, ALDH6A1, LIN52, AC013451.2,
YLPM1, SPTLC2, NRXN3, AL049775.3, LINC02328, RNU4-92P, AL121768.1, AL512791.1, LINC02321, RPS6KA5, DGLUCY, TRIP11, SERPINA4, SERPINA5, AL049839.3, RPL3P4, ENSG00000234648, WARS1, WDR25, MIR370, SNORD113-1, SNORD114-1, ENSG00000225746, SNORD114-14, SNORD114-16,
SNORD114-15, LOC124903417, SNORD114-23, SNORD114-22, SNORD114-21, SNORD114-24, SNORD114-26, SNORD114-25, SNORD114-27, SNORD114-28, SNORD114-29, SNORD114-31, LOC124903422, PPP2R5C, ENSG00000259088, CEP170B, LINC02346, GABRB3, FMN1, CDIN1, ENSG00000261635, AC078909.2, ENSG00000259380, LOC105370777, BMF,
OIP5, NUSAP1, TYRO3, EHD4, PLA2G4E-AS1, PLA2G4F, TMEM62, SHF, CTXN2, CEP152, SHC4, TMOD3, RNU6-90P, AC023906.3, ENSG00000259709, WDR72, ENSG00000259301, NEDD4, AC025271.3, LIPC, ENSG00000240163, ENSG00000273721, MIR190A, ENSG00000259370, AC103740.2,
SNX1, CIAO2A, SLC51B, RNU5A-1, RNU5B-1, SNAPC5, SMAD3, SMAD3-AS1, PAQR5, ENSG00000289525, LINC02205, AC009269.3, ENSG00000260173, PKM, ADPGK, ENSG00000259691, NPTN, PPCDC, ENSG00000278991, AC090181.2, ST20-MTHFS, ENSG00000288604, ZFAND6, ABHD17C, ENSG00000277782,
AC012291.2, LOC124900361, ENSG00000259375, RNU7-195P, IDH2, RN7SL346P, IQGAP1, ENSG00000289017, LOC105370993, AC012409.4, LOC105371006, AC015722.1, FAM169BP, ENSG00000278987, LOC101929566, MRTFB, COQ7, COQ7-DT, TMC5, ANKS4B, LOC105371123, ABCA15P, ENSG00000283421, POLR3E, ENSG00000260247,
UBFD1, EARS2, AC074050.2, CLUHP3, AC009166.3, ENSG00000261047, LOC102723323, LOC107984901, CHD9, CX3CL1, GINS3, AC009118.2, ENSG00000259864, ENSG00000260851, AC027682.4, CENPT, TMED6, ENSG00000259900, CYB5B, FCSK, ENSG00000260156, LOC102723786, ENSG00000289937, ENSG00000279591, VN2R10P,
RNU6-1191P, HSD17B2, FOXC2, URAHP, VPS53, SMTNL2, CHD3, ALOXE3, AC087501.1, USP43, AC118755.2, RPL21P122, PMP22, SPECC1, MAP2K3, LINC03146, TRAF4, AC010761.2, FAM222B, LOC101927018, ENSG00000267315, RPL23, SNORA21, ENSG00000265460, PGAP3,
NR1D1, LOC105371773, CCR7, ENSG00000264488, AC004231.3, LINC00974, ENSG00000279602, MIR2117HG, MIR2117, G6PC3, HEXIM2, ENSG00000224505, ENSG00000263293, PRR15L, B4GALNT2, ZNF652, ZNF652-AS1, NME1-NME2, NME1, COX11, MRPS23, CUEDC1, AC015813.1, ENSG00000290039, TRIM37,
LOC124904039, MIR301A, PRR11, SKA2, YPEL2, VMP1, PTRH2, MIR21, RNU6-450P, RNFT1, RNFT1-DT, ENSG00000267678, TANC2, AC005972.3, MAP3K3, SNORD104, SNHG25, SNORA50C, ENSG00000281311, RGS9, CEP112, APOH, ENSG00000289587, RNU6-928P, KCNJ2,
AC097641.2, RNA5SP448, GPRC5C, SAP30BP-AS1, MIR4738, SRP68, UBALD2, MGAT5B, SEPTIN9, ENSG00000267737, CYTH1, AC106037.3, CABLES1, RPL23AP77, AC007996.1, ENSG00000289867, ZSCAN30, ZNF271P, AC011815.1, SLC14A1, MBD2, AC006305.1, NEDD4L, ENSG00000266304, LINC01910,
LOC124904332, PTPRS, CRB3, TRIP10, GPR108, LDLR, CCDC159, ZNF441, ZNF433-AS1, ENSG00000286098, ZNF443, ENSG00000268870, ENSG00000196826, ZNF564, YJU2B, PALM3, GIPC1, CLEC4OP, ENSG00000288618, AP1M1, AC020911.3, AC008764.5, SIN3B, AC020908.2, ENSG00000279172,
ENSG00000259242, AC011518.1, GRAMD1A, PRODH2, ZNF790, ENSG00000267375, AXL, LOC105372401, CEACAM6, ERCC1, ENSG00000269151, CALM3, PPP5D1P, NPAS1, AC011466.1, FCGRT, VRK3, SIGLECL1, ZNF888, ENSG00000269646, PTPRH, ZNF587, ZNF329, FAM110C, AC144450.1,
LOC112268411, RSAD2, CMPK2, ENSG00000236790, RRM2, AC007314.1, ROCK2, RNU6-1081P, RNA5SP85, ENSG00000239899, MIR3681HG, AC009486.1, TRIB2, AC009486.2, LRATD1, ENSG00000223734, HS1BP3-IT1, AC018742.1, AC012506.2, ENSG00000235497, RNU6-370P, GCKR, ZNF512, ENSG00000259080, LOC105374378,
CAPN13, LTBP1, RASGRP3, LINC03063, ENSG00000225402, RNU6-951P, MTA3, KCNG3, THADA, PPM1B, ENSG00000273106, ENSG00000285542, SLC3A1, AC093833.1, AC009236.2, ENSG00000228481, RHOQ, ATP6V1E2, ENSG00000239332, LOC105369165, ACYP2, ENSG00000289065, AC092839.2, RTN4, CFAP36,
AC007880.1, SPRED2, AC012370.1, LOC105369167, MEIS1, AC007403.1, ARHGAP25, ENSG00000283586, MCEE, STAMBP, DGUOK, RTKN, INO80B, INO80B-WBP1, EVA1A-AS, LRRTM4-AS1, SUCLG1, ENSG00000289076, CAPG, AC062037.3, MRPL35, NEURL3, AC092675.1, AC092168.2, CNOT11,
IL1R2, LIMS1, RPL37P12, AC017002.6, RN7SL297P, ENSG00000237753, PAX8, LINC01191, CFAP221, ENSG00000270798, TSN, FAM168B, LYPD1, ACMSD, HNMT, KYNU, LINC01911, TANK, ENSG00000224467, DPP4, ENSG00000230918, AC008063.2, GRB14, COBLL1, AC019197.1,
ENSG00000254552, LRP2, LOC124900531, SSB, ENSG00000275414, CDCA7, RPL5P7, AC074286.1, NFE2L2, AC093911.1, ENSG00000234663, ITPRID2, DNAJC10, DUSP19, MFSD6, GLS, HECW2-AS1, COQ10B, HSPD1, CFLAR, ALS2, SNORD70B, NDUFS1, EEF1B2, AC007879.2,
CCNYL1, AC083900.1, PIKFYVE, LINC00607, LINC01963, ENSG00000233143, DIRC3, GPBAR1, TTLL4, TUBA4B, MIR4439, AC062015.1, LINC01807, LOC124907995, RNU6-107P, UGT1A6, UGT1A1, LRRFIP1, AC012485.2, TRMT6, MCM8, ENSG00000286235, FERMT1, PLCB4, AL353612.1,
LOC128706665, MKKS, SLX4IP, AL158042.1, LINC00687, TASP1, FLRT3, BFSP1, AL132765.2, SNX5, MGME1, DZANK1, RIN2, FOXA2, ENSG00000279164, CST13P, HM13-AS1, ID1, ENSG00000289875, MIR3193, ENSG00000286311, DYNLRB1, MYH7B, GSS, ENSG00000235214,
UQCC1, GDF5, CEP250, MIR1289-1, FER1L4, RBM39, ENSG00000289872, EPB41L1, MROH8, RPN2, BLCAP, RN7SL116P, ZHX3, RNU6-1251P, SLPI, RNU6ATAC38P, ZMYND8, ENSG00000289848, ENSG00000234967, AL161937.1, LINC01275, RIPOR3-AS1, AC006076.1, ENSG00000236352, MIR4756,
PCK1, ASMER1, AJ009632.2, USP25, MIR99AHG, CXADR, MIR155, APP, AP001596.1, ADAMTS1, LTN1, CCT8, LOC124905065, LINC00189, GRIK1-AS3, GART, SON, ENSG00000237945, LOC124905013, LINC01426, RUNX1-AS1, ENSG00000159216, CLDN14-AS1, ENSG00000289221, DYRK1A,
ETS2, ENSG00000289445, B3GALT5, AF064860.1, ENSG00000227702, RIPK4, ENSG00000289513, ENSG00000289322, TFF1, LINC01671, PICSAR, CECR3, MAPK1, IGLVV-58, AC244250.1, ENSG00000253822, RSPH14, LOC124900476, TPST2, Z95115.2, CHEK2, RNU6-564P, AC004832.4, AC004832.5, PES1,
TCN2, SMTN, EIF4ENIF1, MYH9, EIF3D, LOC100506271, BAIAP2L2, LOC124905119, TNRC6B, ENSG00000261202, PACSIN2, EFCAB6, EFCAB6-DT, EGOT, SETD5, ENSG00000235629, ANKRD28, RARB, ENSG00000287774, KLHL25P1, DYNC1LI1, LRRFIP2, ENSG00000290046, ENTPD3, SMARCC1,
HYAL1, AC096920.1, GLYCTK, ITIH1, SELENOK, ENSG00000289063, SLMAP, CFAP20DC-AS1, MAGI1-IT1, EOGT, ENSG00000244513, RN7SL418P, MITF, ENSG00000243694, GBE1, DCBLD2, AC091212.1, LINC00973, ADGRG7, RDUR, ALCAM, DIMT1P1, ZBED2, ENSG00000240766, AC117509.1,
LOC124909412, BTNL12P, HGD, ADCY5, ACP3, ACKR4, CDV3, ANAPC13, CEP63, ENSG00000288700, DZIP1L, A4GNT, EEF1A1P25, COPB2, COPB2-DT, RASA2, PLS1, ENSG00000241592, U2SURP, U2SURP-AS1, ENSG00000279320, HPS3, CP, AC093001.2, TM4SF1,
TM4SF1-AS1, RNF13, ENSG00000244541, ENSG00000289524, AADACP1, RAP2B, AC117394.2, ENSG00000289885, ENSG00000279305, SLC33A1, ENSG00000284952, LOC105374174, KCNAB1-AS2, LEKR1, LINC02029, LINC00880, PTX3, ARL14, SPTSSB, LINC01322, SERPINI2, RPL21P43, AC092954.1, AC073288.2, AC026316.2,
EIF5A2, AC061708.1, RPS27AP8, LINC02068, ECT2, NAALADL2, AC026355.2, SOX2, ENSG00000289435, ENSG00000278026, AC084211.1, RPL7L1P8, ENSG00000251730, KLHL6-AS1, LIPH, IGF2BP2-AS1, IGF2BP2, ENSG00000197099, EIF4A2, AC112907.3, SNORA63, SNORA63B, SNORA81, SNORA4, MIR1248,
RFC4, BCL6, AC092941.1, AC092941.2, FLJ42393, LINC02026, ENSG00000214145, LSG1, LINC01972, LINC01968, PPP1R2, TNK2, TFRC, DLG1, DLG1-AS1, DRC9, RPL35A, ZNF141, ENSG00000251535, AC079140.6, SLC26A1, ENSG00000215367, SPON2, ENSG00000249673, RNU6-204P,
STX18, STX18-AS1, ENSG00000287331, GRPEL1, SH3TC1, WDR1, CLNK, HS3ST1, ENSG00000250634, ZBED11, ENSG00000288606, CD38, ENSG00000242358, QDPR, MIR218-1, ENSG00000250039, ENSG00000251292, DHX15, ATP5MGP3, LINC02473, ENSG00000228154, RBPJ, ENSG00000288940, PCDH7, AC110790.1,
ENSG00000248685, TLR6, TMEM156, LIAS, RPL9, RHOH, LINC02265, RPL37P14, RBM47, RNA5SP160, LIMCH1, AC108050.1, LOC105374428, NIPAL1, CNGA1, TXK, LOC124900886, TEC, LRRC66, LNX1, AC110792.3, AASDH, ENSG00000269921, ENSG00000283156, ENSG00000290817,
PAICS, PPAT, SULT1E1, RUFY3, RNU6-784P, AC009570.1, GC, AFP, RASSF6, CXCL2, ENSG00000289241, G3BP2, USO1, SDAD1, CXCL9, ENSG00000248926, ANXA3, LOC101928893, FGF5, PRKG2-AS1, COPS4, PLAC8, COQ2, GPAT3, CDS1,
MAPK10, AFF1, NUDT9, SPP1, ENSG00000249934, PDLIM5, BMPR1B, AC019131.1, ENSG00000250496, ADH1B, ADH1C, C4orf54, DYNLL1P6, UBE2D3, ENSG00000246560, ARHGEF38, ENSG00000250522, ARHGEF38-IT1, GSTCD, DKK2, SGMS2, GAR1, GAR1-DT, ENSG00000288685, LINC02945,
AP1AR, ENSG00000260526, CAMK2D, LINC01365, IL2, LOC124900774, SPRY1, ENSG00000251526, LARP1B, AC078850.2, JADE1, ENSG00000145391, MAML3, SCOC, ELMOD2, TBC1D9, ENSG00000273472, IL15, ENSG00000249806, C4orf51, AC097372.1, MIR7849, PRMT9, SH3D19, RN7SL446P,
AC080078.1, FBXW7, MIR4453HG, MIR4453, TRIM2, ENSG00000288637, FGB, AC017037.5, GASK1B, RXFP1, ENSG00000249901, PSME2P3, NPY5R, SMIM31, KLHL2, TLL1, RNA5SP171, ANXA10, DDX60L, CLCN3, LINC02174, GALNT7, GALNT7-DT, LINC02268, AC012055.1,
FBXO8, CEP44, MIR4276, AC092673.1, ENSG00000271538, AC084871.1, LRP2BP, ANKRD37, SORBS2, F11, ENSG00000249539, ZFP42, ENSG00000279450, DNAH5, ENSG00000250247, CDH12, ENSG00000287471, AC034223.1, IL7R, DAB2, ENSG00000289699, CARD6, FBXO4, ANXA2R-AS1, ISL1-DT,
ENSG00000280159, SLC38A9, IL31RA, ANKRD55-AS1, GPBP1, PDE4D, MIR582, DEPDC1B, ENSG00000287434, LINC02057, RGS7BP, TRIM23, TRAPPC13, SHLD3, ENSG00000269961, MAST4, ARHGEF28, LINC02122, RN7SL814P, NSA2, GFM2, F2RL1, ENSG00000289924, TBCA, ENSG00000254170,
ARSB, LOC124901013, VCAN, MIR4280, RASA1, CCNH, ENSG00000285190, MEF2C, ADGRV1, AC123595.1, AC123595.2, LUCAT1, NR2F1, MCTP1, RFESD, RHOBTB3, AC008840.1, GLRX, LINC01554, AC008592.4, MIR583, ENSG00000249746, AC009126.1, RGMB, FER,
PJA2, AC091917.3, ENSG00000271849, ENSG00000248966, ENSG00000288965, TMED7, TMED7-TICAM2, LOC124901048, SEMA6A-AS1, SNCAIP-AS3, AC113398.2, ZNF608, LINC02240, ENSG00000248752, GRAMD2B, MARCHF3, LYRM7, ENSG00000290020, CSF2, SLC22A4, SLC22A5, MIR3936HG, ENSG00000197536, LINC02863, LEAP2,
ATP6V0E1P1, ZCCHC10, ENSG00000287054, ENSG00000288758, SKP1, CDKL3, UBE2B, ENSG00000273345, AC005355.1, LINC01843, ENSG00000280420, SEC24A, SLC25A48, VTRNA2-1, Vault-3, KLHL3, HNRNPA0, ENSG00000287067, BRD8, KIF20A, MATR3, SLC23A1, VTRNA1-1, ENSG00000292256, ARHGAP26,
ENSG00000249881, MIR5197, SPINK1, SPINK13, AFAP1L1, RNU6-588P, SYNPO, RN7SKP232, RPL21P57, LARP1, AC008676.1, SLU7, MIR3142HG, CCNG1, LOC101927908, AC091820.2, NPM1, MIR3912, RNA5SP200, ENSG00000253428, ENSG00000270839, CDHR2, LMAN2, ENSG00000248996, MRNIP,
MRNIP-DT, MIR4645, LINC02525, FAM50B, TGILR, RPS25P7, FARS2-AS1, ENSG00000219993, DSP, DSP-AS1, TFAP2A-AS2, MIR5689HG, TFAP2A, EDN1, RNF182, ENSG00000289863, AL022726.1, LOC105374971, ENSG00000280443, RPL6P18, KIAA0319, TDP2, ACOT13, KATNBL1P5, SLC17A4,
TRIM38, H3C2, H2AC4, H3C3, HFE, H2BC4, ENSG00000291336, H1-4, ENSG00000291338, H4C4, H2AC7, H2BC7, ENSG00000282988, H2AC8, H3C6, H1-3, H2AC9P, H4C8, ENSG00000289447, BTN3A3, ENSG00000290055, HCG11, VN1R12P, H4C9, ENSG00000290032,
ENSG00000290009, AL021918.3, H3C10, H2BC14, H2AC14, H2BC15, H2AC15, ZSCAN16, ZSCAN31, ENSG00000289467, ENSG00000290051, ENSG00000286819, Z98745.2, POLR1H, POLR1HASP, ENSG00000278773, BAK1, SPDEF, SNRPC, KCTD20, PXT1, ZFAND3-DT, ZFAND3, GLO1, ATP6V0CP3,
LOC124901321, SCIRT, TMEM63B, MRPL14, ADGRF4, PKHD1, LOC128092246, GCLC, KILH, LINC01564, LRRC1-DT, TINAG, COL21A1, PTP4A1, AL135905.1, LOC128125822, SCAT8, FAM135A, OGFRL1, CD109, CD109-AS1, ENSG00000279659, LINC02542, IBTK, LINC02535,
NT5E, ENSG00000280232, SYNCRIP, SPACA1, ENSG00000187472, MIR587, LINC00222, LINC02541, FRK, ROS1, CEP85L, PKIB, MTCL3, ENSG00000255330, LAMA2, ARHGAP18, RBM11P1, AL591115.1, LOC128092253, LINC03002, RNA5SP219, MAP3K5-AS1, AL135902.2, ENSG00000234147, AIG1,
ENSG00000229017, ENSG00000289850, LRP11-AS1, RPL31P29, MIR3692, AL627422.2, ENSG00000287656, PACRG-AS1, TNRC18, ENSG00000290091, C1GALT1, LINC03016, AC006458.1, AGR2, HDAC9, MACC1, GIRGL, AC002480.2, STK31, HOXA10, HOXA10-HOXA9, AC004549.1, FKBP14, NCAPD2P1, RN7SL132P,
NPSR1-AS1, GPR141, ENSG00000290149, POU6F2-AS1, ENSG00000106540, AC004837.3, ENSG00000188185, MPLKIP, SUGCT, COA1, ENSG00000290107, IGFBP1, AC004870.2, TNS3, AUTS2, CLIP2, ENSG00000287815, GNAI1, ENSG00000233491, LINC03017, AC003991.1, CDK6, MIR4652, SLC25A13, CYP3A5,
TRIM56, PLOD3, ZNHIT1, RNU6-1136P, PSMC2, ENSG00000235354, SLC26A5, LINC02577, LOC124901861, ENSG00000230192, LINC01392, CAV2-DT, CPED1, RNA5SP241, ENSG00000213310, POT1, ENSG00000224897, CPA4, ENSG00000274500, ENSG00000278055, LINC00513, LINC-PINT, MKLN1-AS, AKR1B10, ENSG00000271414,
CREB3L2-AS1, CREB3L2, ATP6V0A4, RNU6-1272P, ZC3HAV1, IFT56, TMEM139, KRABD3, ACTR3C, LRRC61, REPIN1, GIMAP2, ENSG00000217825, ENSG00000278998, PRAG1, ENSG00000270966, RNA5SP252, DLC1, ENSG00000253496, ENSG00000279271, ENSG00000280453, FGL1, ASAH1, PSD3-AS1, SH2D4A,
CSGALNACT1-AS1, CHILL1, TNFRSF10D, AC107373.2, EXTL3, LOC101929470, MIR3148, MBOAT4, AF279873.4, LOC124902062, AC124067.4, SLC20A2, ENSG00000253330, ENSG00000289275, RNU6ATAC32P, RP1, TGS1, TMEM68, SDR16C5, ENSG00000253821, SNORD87, ENSG00000245910, SLCO5A1, SLCO5A1-AS1, RDH10,
RPL7, STAU2-AS1, RNU6-1300P, IL7, ENSG00000285744, ZFAND1, WWP1-AS1, TRIQK, LINC02906, TMEM67, RPL34P18, CDH17, FSBP, ENSG00000261437, INTS8, STK3, AP000424.2, YWHAZ, ENSG00000202360, AP001330.4, ENSG00000251003, SYBU, MAL2, MTBP, MRPL13,
SNTB1, HAS2-AS1, AC108136.1, ANXA13, TRIB1, LOC105375750, ENSG00000253543, MYC, PVT1, ENSG00000278324, ENSG00000278275, MIR1208, AC100822.1, LOC124900268, AC083843.2, ENSG00000280326, ENSG00000280303, PTK2, DENND3-AS1, AC234917.1, DMRT2, RN7SL592P, AL137071.1, PDCD1LG2, RN7SL849P,
ENSG00000288876, LINC03041, RNU6-264P, MTAP, ENSG00000264545, ENSG00000277653, ENSG00000284418, AL451137.2, C9orf72, AL133410.1, RNU4-53P, ENSG00000234680, GCNT1, RPS20P25, FRMD3-AS1, AL161447.2, ENSG00000234460, ENSG00000289123, RNU6-714P, AL807757.2, MIR6081, PTCSC2, ENSG00000242111, RAD23B, RPL21P87,
RGS3, KIF12, AKNA, TNFSF15, TLR4, ENSG00000285082, CNTRL, LINC01503, C9orf78, USP20, MT-ND3, MT-ND4, MT-CO3, MT-TG, MT-TR, MT-ND4L, ENSG00000228459, FAM9B, TBL1X, SHROOM2, RN7SKP290, ENSG00000229083, TCEANC, GEMIN8, ASB9,
PIGA, CLTRN, CA5BP1, RNU1-142P, DCAF8L2, SYTL5, ENSG00000238123, BCOR, NDP, ENSG00000270069, ENSG00000236751, UBA1, GRIPAP1, KDM5C, MIR676, RN7SL648P, MIR374A, MIR545, ZCCHC13, KLHL4, GLA, HNRNPH2, CLDN2, ENSG00000289923, TSC22D3,
LOC101928335, NXT2, MIR652, ENSG00000179101, ENSG00000225689, IKBKG, ENSG00000232155, ENSG00000231988, ENSG00000114374
